TORCH syndrome
Homo sapiens, Enrichr library Rare Diseases AutoRIF ARCHS4 Predictions

Set type: genes associated with a disease
Resource: https://amp.pharm.mssm.edu/geneshot/

Genes (200):
CXCR1, ADORA2A, ADGRE5, IFI35, COTL1, TNFRSF14, HELZ2, IL10RA, CDC42SE1, SQOR, CFP, SECTM1, AP5B1, MYO1F, STAT6, TNFRSF1A, NADK, IFIT3, LILRA6, TRIM25, LILRB3, IRF9, SIRPB2, LRP10, CD93,
GPSM3, LIMK2, NINJ1, SHFL, ARHGAP30, LILRA1, SIPA1, CEACAM3, RNF149, SBNO2, NFKB1, PLEKHO1, PARP12, NFKB2, PILRA, TICAM1, HLA-A, SIGLEC5, CD274, ELF4, P2RY13, TNFAIP2, RASSF5, EHBP1L1, LRRC25,
LILRB2, SIGLEC14, IL4R, GIMAP8, PLEKHO2, LILRA5, PRKCD, GMIP, TLR2, RPS6KA1, OAS2, HCK, VASP, LILRB1, CTSS, EHD1, FCGRT, TYROBP, CD48, CYTH1, WAS, RHOG, CYTH4, TYMP, C5AR1,
CHST15, SIGLEC1, HLA-B, MPEG1, SHKBP1, SMAP2, CXCR2, MOB3A, MMP25, RIN3, CCR1, NCF2, TOM1, DYSF, ARAP1, ITGAX, OAS1, FPR1, SELPLG, CSF2RB, OSCAR, CEBPB, S100A11, ZC3H12A, GRN,
OGFR, BCL3, MVP, IL6R, ADGRE2, MOB3C, IRF1, CMPK2, SLC15A3, LCP2, FURIN, PPM1M, MSRB1, ARHGAP45, THEMIS2, RNF19B, NAGK, MYO9B, PLCB2, IRF5, NFAM1, PIK3R5, TRAF1, ARRB2, TMBIM1,
IL17RA, ZYX, DHX58, HK3, SIGLEC9, OASL, TNFRSF10C, STX11, TCIRG1, TNIP1, ADAM8, MYO1G, RELB, LITAF, ISG20, MX2, MYD88, LSP1, PPP1R18, IFNGR2, HCLS1, ZDHHC18, AQP9, MAN2B1, TGFB1,
NOD2, DPEP2, AOAH, SLAMF7, CD53, PTPN6, LGALS9, PIK3CD, ABTB1, FGD3, NCF1, TMEM127, NCF1C, ACSL1, SPI1, TNFRSF1B, ELL, SIRPB1, FMNL1, STK40, TLN1, HLA-E, NLRC5, IL1RN, ICAM3,
ICAM1, NCF1B, TLR8, MGAT1, GNAI2, VSIR, EFHD2, ZNFX1, UNC93B1, APBB1IP, CORO1A, IRF7, EVI2B, LAPTM5, TAP1, ALOX5, PARP10, LYN, APOBR, TFEB, MX1, NIPAL4, GBP2, PTAFR, ARHGAP27
